microRNA set: NONMMUG039255
Species: Mus musculus
Database: miEAA, NPInter mature

microRNAs (6):
- mmu-miR-1907
- mmu-miR-1928
- mmu-miR-194-5p
- mmu-miR-195a-5p
- mmu-miR-542-3p
- mmu-miR-6901-5p
